Organism: Homo sapiens
Source: miEAA, miRWalk GO mature

microRNAs (103):
hsa-let-7a-5p, hsa-let-7b-5p, hsa-let-7c-5p, hsa-let-7e-5p, hsa-miR-1-3p, hsa-miR-101-3p, hsa-miR-103a-3p, hsa-miR-106b-5p, hsa-miR-107, hsa-miR-10a-5p, hsa-miR-10b-5p, hsa-miR-1180-3p, hsa-miR-122-5p, hsa-miR-1226-3p, hsa-miR-1229-3p, hsa-miR-124-3p, hsa-miR-125a-5p, hsa-miR-125b-5p, hsa-miR-1260b, hsa-miR-128-3p, hsa-miR-1301-3p, hsa-miR-140-3p, hsa-miR-142-3p, hsa-miR-146a-5p, hsa-miR-148b-3p,
hsa-miR-149-5p, hsa-miR-155-5p, hsa-miR-16-5p, hsa-miR-17-3p, hsa-miR-17-5p, hsa-miR-182-5p, hsa-miR-183-5p, hsa-miR-185-5p, hsa-miR-186-3p, hsa-miR-186-5p, hsa-miR-188-5p, hsa-miR-18a-3p, hsa-miR-192-5p, hsa-miR-193b-3p, hsa-miR-196a-5p, hsa-miR-196b-5p, hsa-miR-197-3p, hsa-miR-19b-1-5p, hsa-miR-200c-3p, hsa-miR-20a-5p, hsa-miR-21-5p, hsa-miR-215-5p, hsa-miR-22-3p, hsa-miR-221-3p, hsa-miR-222-3p,
hsa-miR-23a-3p, hsa-miR-25-3p, hsa-miR-25-5p, hsa-miR-26b-5p, hsa-miR-27b-3p, hsa-miR-296-3p, hsa-miR-301a-3p, hsa-miR-30a-3p, hsa-miR-30a-5p, hsa-miR-30b-5p, hsa-miR-30c-5p, hsa-miR-320a-3p, hsa-miR-320b, hsa-miR-320c, hsa-miR-324-3p, hsa-miR-324-5p, hsa-miR-330-3p, hsa-miR-331-3p, hsa-miR-335-5p, hsa-miR-339-5p, hsa-miR-340-5p, hsa-miR-342-5p, hsa-miR-34a-5p, hsa-miR-365a-3p, hsa-miR-373-3p,
hsa-miR-375-3p, hsa-miR-3934-5p, hsa-miR-421, hsa-miR-423-3p, hsa-miR-423-5p, hsa-miR-424-5p, hsa-miR-425-5p, hsa-miR-455-3p, hsa-miR-484, hsa-miR-505-3p, hsa-miR-505-5p, hsa-miR-615-3p, hsa-miR-652-3p, hsa-miR-671-3p, hsa-miR-7-5p, hsa-miR-708-5p, hsa-miR-744-5p, hsa-miR-760, hsa-miR-769-3p, hsa-miR-877-3p, hsa-miR-877-5p, hsa-miR-9-5p, hsa-miR-92a-1-5p, hsa-miR-92a-3p, hsa-miR-92b-3p,
hsa-miR-935, hsa-miR-940, hsa-miR-96-5p

microRNA set: GO0007018 microtubule based movement
